Organism: Homo sapiens
Source: Enrichr library Jensen DISEASES
Set type: genes associated with a disease
Resource: http://diseases.jensenlab.org/

Genes (11):
CCND1, CDH1, CEACAM5, CTNNB1, HPGD, HRAS, KRAS, LGR5, MLH1, ODC1, TP53

Set: Intestinal benign neoplasm
